synaptic vesicle budding from presynaptic endocytic zone membrane
Caenorhabditis elegans, Gene Ontology annotations

Evagination of the presynaptic membrane, resulting in the formation of a new synaptic vesicle.

Identifier: GO:0016185
Synonyms: synaptic vesicle budding from pre-synaptic membrane; synaptic vesicle budding involved in synaptic vesicle endocytosis
Parent terms: is a synaptic vesicle budding; part of synaptic vesicle endocytosis
Aspect: biological process
Evidence codes: IBA biological aspect of ancestor; IMP mutant phenotype

Genes annotated directly (2):
- unc-26 (Synaptojanin): involved in, IMP PMID:10931870
- dyn-1 (Dynamin): involved in, IBA
